GO term: cytosolic ciliogenesis
Species: Bos taurus
Database: Gene Ontology annotations
Description: The process in which an axoneme is exposed entirely or partially to the cytoplasm or by which the cytoplasmic portion is assembled or extended. Cytosolic ciliogenesis can occur following compartmentalized ciliogenesis, in which the cilium is formed within a compartment separated from the cytoplasm.
Identifier: GO:0061824
Parent terms: is a cilium assembly
Aspect: biological process
Evidence codes: IBA biological aspect of ancestor; IEA electronic annotation; ISS sequence or structural similarity

Genes annotated directly (2):
- KIAA0753 (KIAA0753): involved in, IEA
- WDR44 (WD repeat domain 44): involved in, ISS; IBA; IEA
